MP_ABNORMAL_ENDOCRINE_GLAND_PHYSIOLOGY
Mus musculus, MSigDB 2026.2.Mm, Mammalian Phenotype Ontology

any functional anomaly of any of the glands of the endocrine system that secrete their products directly into the circulatory system rather than through a duct

Exact source: MP:0013561

Members (341):
Cacna1d, Slc30a8, Trp53, Hr, Gpd2, Scg3, Hmga1, St14, Scarb1, Slc17a9, Prkcd, Cacna2d2, Ncor1, Bcl2l11, Polg, Trh, Oprm1, Lep, Nkx2-2, Slc26a7, Paupar, Mafa, Mnx1, Nnat, Klf13,
Thrb, Snap25, Ets1, Pgr, Zap70, Prkag2, Tle4, Gfra4, Kcnj11, Gast, Tcirg1, Twsg1, Kalrn, Gal, Wdr13, Hint2, Ptpn22, Nr3c1, Myd88, Unc13a, Map2k6, Lrrc8a, Aanat, Crh, Asmt,
Pdx1, Rnf8, 4931414P19Rik, Sertad1, Faim, Afmid, Birc6, Dbh, Rapgef4, Cacna1e, Ddo, Irs1, Tk1, C1qtnf9, Pou1f1, Usp4, Fas, Mdm4, Gpr27, Casp9, Cisd2, Prl3c1, Cacna1c, Mir375, Sgms1,
Nfkb2, Pcsk2, Stk38, Trhr, Xdh, Vamp4, Fkbp1b, Kcnh6, Phex, Igsf1, Tpo, C2cd5, Rps27l, Tlr2, Lrrk2, Cdkn1a, Irs2, Rai1, Was, Ghr, Ifng, Myrip, Tlr3, Rapgef3, Gper1,
Cyp11a1, Fem1b, Akap5, Dnmt3b, Glis3, Mpc2, Atcay, Zmym2, Gjd2, Sirt1, Pcsk1, Ing1, Sgpp2, Gsx1, Hnf1b, Slc30a10, Parl, Cadps, Dach1, Aqp7, Rps6kb1, Syt1, Ikzf1, Gck, Lepr,
Egr1, Trp73, Il6, Ucn3, Cops6, Cacnb4, Bcl11b, Lat, Rph3al, Anxa1, Ffar4, Mapk14, Ghrl, Ddit4l, Pnp, Cyrib, Lama2, Stub1, Fam3b, Pttg1, Rims2, Nampt, Atxn2, Pik3cb, Gnrhr,
Col5a3, Ly6e, Prkdc, Lig1, Thra, Ptpn2, Prlr, Slc2a4, Hhip, Bad, Slc6a3, Cadm1, Duox2, Runx2, Tpst2, Bmi1, Ptprc, Gnao1, Rpl13a, Ero1b, Bmal1, Adra1b, Tiparp, Lrp5, Sphkap,
Hprt1, Rab37, Adipoq, Ripk1, Clcn2, Chgb, Cbx4, Nfkbid, Isl1, Wnt4, Alx3, Dpp4, Drd2, Cyb5r4, Ceacam2, Rasgrf1, Wwox, Sytl4, Cdkal1, Orai1, Pask, Dtx1, Itsn1, Insm1, Gcgr,
Prkaa2, Stxbp3, Ins2, Tgfbi, Tmem109, Mpg, Sidt2, Pbx1, Wfs1, Pla2g10, P2ry14, Clock, Mir184, Egln3, Pfkm, Braf, Rorc, Smad3, Il6st, Med1, Ace, Gnrh1, Vdr, Prl, Itpr1,
Trib3, Cga, C1qtnf5, Kcnk16, Apoe, Or12d17, Il2, Gcm2, Lck, Mapk13, Dio1, Spop, Ccnt1, Nog, Nfatc2, Bcl2, Il15ra, Stat4, Cftr, Ppm1d, Perp, Rap1gds1, Rbm4, Foxa1, Ccdc80,
Chrm3, Hnf1a, Cdc73, Pkd1, Ank2, Slc8a1, Rps6, Pole3, Lcp2, Cdk6, Otx1, Drd5, Mapk8, Cadps2, Insr, Slc23a2, Tfap2a, Rarres2, Sec61a1, Lcn2, Abhd6, Nkx6-1, Cartpt, Kmt2b, Sstr5,
Kl, Itpkb, Gpr68, Dhtkd1, Arfgef3, Adgra1, Samd4, Hpn, Tshr, Abca5, Rnf213, Atf4, Gpr142, Tpcn2, Lpin1, Rcan1, Coro1a, Ffar1, Aire, Chga, Pdzd2, Snapin, Eif2ak3, Fyn, Ripply3,
Chd7, Myt1, Slc39a8, Il21r, Sytl1, Mdm2, Kcnb1, Phpt1, Prop1, Hipk3, Gem, Hadh, Pde3b, Anxa7, Esr1, Gk, E2f1, Uox, Nnt, Npffr1, Gt(ROSA)26Sor, Eif2s1, Esr2, Runx1, Gc,
Abcc8, Arnt2, Ilrun, Sox4, Aldh1b1, Vav2, Nhej1, Pik3r1, Slc9b2, Lrpap1, Lhx3, Stat3, Traf2, Il2rg, Upk1a, Cd247
